Organism: Homo sapiens
Source: Comparative Toxicogenomics Database

Marker or mechanism genes (18):
- SOD1 (superoxide dismutase 1): PMID 16741961, 19074809
- NRL (neural retina leucine zipper): PMID 15591106
- RPE65 (retinoid isomerohydrolase RPE65): PMID 24849605, 32971638
- RDH12 (retinol dehydrogenase 12): PMID 16269441
- RPGRIP1L (RPGRIP1 like): PMID 19430481
- RAX2 (retina and anterior neural fold homeobox 2): PMID 15028672
- RPGR (retinitis pigmentosa GTPase regulator): PMID 19430481
- CX3CR1 (C-X3-C motif chemokine receptor 1): PMID 20361964
- ARG2 (arginase 2): PMID 30618589
- CCL2 (C-C motif chemokine ligand 2): PMID 20361964
- NMNAT1 (nicotinamide nucleotide adenylyltransferase 1): PMID 22842230
- PDE6B (phosphodiesterase 6B): PMID 16123450, 17213800, 24586289, 8692941
- IFT80 (intraflagellar transport 80): PMID 17468754
- CP (ceruloplasmin): PMID 12572680
- RHO (rhodopsin): PMID 27233447, 8692941
- SLC1A1 (solute carrier family 1 member 1): PMID 28703795
- AHI1 (Abelson helper integration site 1): PMID 20081859
- CRX (cone-rod homeobox): PMID 9792858

Therapeutic target genes (4):
- SOD1 (superoxide dismutase 1): PMID 16741961, 19074809
- BCL2 (BCL2 apoptosis regulator): PMID 8692941
- NTF4 (neurotrophin 4): PMID 34045544
- GDNF (glial cell derived neurotrophic factor): PMID 17935603

Disease: Retinal Degeneration
Identifier: MESH:D012162
